Transcription factor: MECOM (MDS1 and EVI1 complex locus)
Species: Homo sapiens
Database: ChEA3 tissue library, adipose
Content: genes co-expressed with the factor in samples of this tissue

Co-expressed genes (300):
MYO5C PTPRB LDB2 MFSD6 MYRIP DACH1 DOCK9 MTUS1 SPTLC2 DOCK4 GUCY1A1 RGS6 TACC1 TCF4 KIAA1217 PKP4 FGD5 AFDN FCHSD2 THSD7B PREX2 BMPR2 RAPGEF5 RNF38 ELMO1
CEP112 F8 GARNL3 FRY LRCH1 TMTC1 FLI1 PTPRM ITSN2 PDE9A FLT1 KDM7A MAGI1 CTNND1 CD2AP SHE EPAS1 RAPGEF4 TEK DSC2 DNM3 PTK2 A2M KDR CCDC158
PLCB4 BEND7 QKI SEMA6A ABLIM1 EBF3 WSCD1 TNRC6A PRKCH ZNF326 RPGR SHROOM4 ZNF662 DYRK1A ERG MAP2 ITGA1 PTBP2 ZNF704 RSBN1 SLC6A2 SASH1 EFCAB14 SMARCA2 LRRC8C
PDE2A KLHL3 YPEL1 KALRN ITGA9 ARID4A TTC19 ZNF366 MBTD1 DUSP16 ARHGAP29 OGA USP4 LAMA3 STARD9 ST8SIA4 REV1 RNF180 PECAM1 PPM1A KLHDC1 BMX CADPS2 WWP1 ADGRF5
KLF8 TMC7 CNTNAP3B CNTNAP3 ARHGEF7 INPP5D RFX3 DGKE MTF2 MCC CACHD1 EEF2K CYYR1 COL25A1 LIMCH1 GARRE1 CASP10 NOSTRIN SPARCL1 MEF2C EPB41L2 CD93 N4BP2L1 THSD7A DENND6A
RBM26 RALGAPA2 MED12 MBNL1 SCAPER APBB2 LNX1 ENPEP C6orf141 CTPS2 MYCT1 KLF3 MEF2A PLCB1 ATP8A1 ABCA5 CNOT6L CAST ANKRD29 FRA10AC1 RHOJ CEP68 ANGPT2 FBXO11 CCDC85A
FRYL KMT5B CSDE1 PARP6 MRTFB SIPA1L2 FMNL3 NKTR HECW2 CCDC191 NCOA1 KAT2B MIER1 PUM2 EFNB2 EPB41L4A CDS2 IRAG2 ZNF700 SREK1 LUC7L2 FAM184A DMTF1 MCTP1 TENT2
USP31 PUM1 SH3BGRL2 SORBS1 N4BP2L2 DENND11 USP13 NR5A2 PRPF3 SLC10A6 ZNF33A FRMD4A BRWD3 RELCH ARHGEF6 CFLAR ABCA10 NFIB RAP1A EBF1 ENTPD3 VWF CASC3 SLC15A2 ANGEL2
ADGRL4 AIF1L MARK1 AGO4 ZNF224 CPEB3 MAP4K3 PCF11 TJP1 YTHDC1 POGZ UACA CEP126 STARD8 KIAA1671 SV2B EPC1 MBNL2 ITGA6 PSAT1P3 NSD3 COBLL1 BICRAL REPS2 MYSM1
GVINP1 DGKH ENPP4 ITSN1 DDX46 USP48 CTDSPL2 CCDC186 ELF2 GPR155 WNK1 SOX5 RIMKLB ADGRL3 WAC FIGN AFF1 PPP1R9A ZMYND11 DNAAF9 THRAP3 ARFGEF3 CLASP2 SP1 BRAF
ZNF182 FAM13C KDM3A KANSL1L SENP7 TGFBR2 NR2C2 MYO6 VAV3 MARF1 FAM124B RASGRF2 ARNT DSG2 CCNT2 RHOA ANKS1A ZNF789 ETV3 PPP1R12B SOX7 PELI2 HIPK3 MEOX2 ZMYM6
NIPBL PHLDB2 RNPC3 TLL1 KL LOXHD1 KDM3B GIPC2 S1PR1 INO80D FOXJ3 BCL2 RMND5A GLCCI1 PER3 AC013461.1 SON SECISBP2 DLG1 ZNF833P HERPUD2 RBBP6 KBTBD2 YTHDC2 PIK3CB
